Organism: Xenopus laevis
Source: Alliance of Genome Resources disease annotations
Evidence codes: IEA electronic annotation

Associated genes (2):
- b2m.L (beta-2-microglobulin L homeolog): marker via orthology, IEA based on B2M (Hsa)
- b2m.S (beta-2-microglobulin S homeolog): marker via orthology, IEA based on B2M (Hsa)

Further genes annotated to more specific terms (3):
ace.L, tyrobp.L, tyrobp.S

Disease: measles
A viral infectious disease that results in infection located in skin, has material basis in Measles virus (Morbillivirus hominis), which is transmitted by contact with oronasal secretions, or semen of an infected person. The infection has symptom fever, has symptom cough, has symptom coryza, has symptom conjunctivitis, and has symptom maculopapular, erythematous rash.
Identifier: DOID:8622
Synonyms: morbilli; rubeola
Parent terms: is a Morbillivirus Infections
Child terms with annotated genes: subacute sclerosing panencephalitis (3)
